folic acid-containing compound biosynthetic process
Pseudomonas aeruginosa PAO1, Gene Ontology annotations

The chemical reactions and pathways resulting in the formation of folic acid and its derivatives.

Identifier: GO:0009396
Synonyms: folate and derivative biosynthesis; folate and derivative biosynthetic process; folate-containing compound biosynthesis; folate-containing compound biosynthetic process; folic acid and derivative biosynthesis; folic acid and derivative biosynthetic process
Parent terms: is a folic acid-containing compound metabolic process; is a modified amino acid biosynthetic process; is a pteridine-containing compound biosynthetic process
Child terms with annotated genes: dihydrofolate biosynthetic process (1); tetrahydrofolate biosynthetic process (17); folic acid biosynthetic process (2); tetrahydrofolylpolyglutamate biosynthetic process (1)
Aspect: biological process
Evidence codes: IBA biological aspect of ancestor; IEA electronic annotation

Genes annotated directly (2):
- PA5228 (5-formyltetrahydrofolate cyclo-ligase): involved in, IBA
- folC (folylpolyglutamate synthetase): involved in, IEA; IBA

Genes annotated directly: involved in, IEA (5):
- folK (2-amino-4-hydroxy-6-hydroxymethyldihydropteridine pyrophosphokinase)
- folP (dihydropteroate synthase)
- PA0583 (hypothetical protein)
- pabB (para-aminobenzoate synthase component I)
- pabC (4-amino-4-deoxychorismate lyase)

Further genes annotated to more specific terms (12):
- glyA3 (serine hydroxymethyltransferase)
- glyA1 (serine hydroxymethyltransferase)
- folD (bifunctional 5,10-methylene-tetrahydrofolate dehydrogenase/ 5,10-methylene-tetrahydrofolate cyclohydrolase)
- folB (dihydroneopterin aldolase)
- folE1 (GTP cyclohydrolase I)
- PA5539 (GTP cyclohydrolase)
- glyA2 (serine hydroxymethyltransferase)
- folE2 (GTP cyclohydrolase I)
- thrH (phosphoserine phosphatase)
- trpG (anthranilate synthase component II)
- metF (5,10-methylenetetrahydrofolate reductase)
- folA (dihydrofolate reductase)
